Organism: Mus musculus
Source: Mouse Genome Informatics, Mammalian Phenotype annotations of single-gene genotypes

Genes whose perturbation gives this phenotype (61):
- sho (shorthead): sho/sho PMID:13893329
- Foxi3 (forkhead box I3): Foxi3<tm1.2Akg>/Foxi3<tm1.2Akg> PMID:24650709; Foxi3<em1Ybz>/Foxi3<em1Ybz> PMID:37041148
- pn (pugnose): pn/pn
- Bmp7 (bone morphogenetic protein 7): Bmp7<tm1.2Dgra>/Bmp7<tm1.2Dgra> PMID:19127565
- Pax9 (paired box 9): Pax9<tm1Rbal>/Pax9<tm1Rbal> PMID:9732271; Pax9<tm1.1(Osr2)Jian>/Pax9<tm1.1(Osr2)Jian> PMID:21420399
- Ibsp (integrin binding sialoprotein): Ibsp<tm1Jeau>/Ibsp<tm1Jeau> PMID:25963390
- Ano5 (anoctamin 5): Ano5<em2Huyi>/Ano5<em2Huyi> PMID:34841576
- Hhat (hedgehog acyltransferase): Hhat<Tg(TFAP2A-cre)1Will>/Hhat<Tg(TFAP2A-cre)1Will> PMID:23055936
- Ednra (endothelin receptor type A): Ednra<tm1Ywa>/Ednra<tm1Ywa> PMID:15306564; Ednra<tm2.1Hku>/Ednra<tm3(Ednrb)Hku> PMID:18199583; Ednra<tm3(Ednrb)Hku>/Ednra<tm3(Ednrb)Hku> PMID:18199583; 2 more
- Nabp2 (nucleic acid binding protein 2): Nabp2<tm1.2Kkha>/Nabp2<tm1.2Kkha> PMID:23408915
- Spry2 (sprouty RTK signaling antagonist 2): Spry2<tm1.1Mrt>/Spry2<tm1.1Mrt> PMID:34423857
- Sfn (stratifin): Sfn<Er>/Sfn<Er> PMID:6643653
- Spry4 (sprouty RTK signaling antagonist 4): Spry4<tm1Ayos>/Spry4<tm1Ayos> PMID:17156747
- Chrd (chordin): Chrd<tm1Emdr>/Chrd<tm1Emdr> PMID:12810603
- Hat1 (histone aminotransferase 1): Hat1<tm1.1Mrpa>/Hat1<tm1.1Mrpa> PMID:23754951
- Ids (iduronate 2-sulfatase): Ids<tm1Muen>/Y PMID:17876721
- Gkn1 (gastrokine 1): Gkn1<tm1.1(KOMP)Vlcg>/Gkn1<tm1.1(KOMP)Vlcg>
- Postn (periostin, osteoblast specific factor): Postn<tm1Sjc>/Postn<tm1Sjc> PMID:23505553
- Cbfb (core binding factor beta): Cbfb<tm2.1Spe>/Cbfb<tm2.1Spe> PMID:16940420; Cbfb<tm1Spe>/Cbfb<tm2.1Spe> PMID:16940420
- Nedd4 (neural precursor cell expressed, developmentally down-regulated 4): Nedd4<Gt(XA209)Byg>/Nedd4<Gt(XA209)Byg> PMID:24080509
- Vegfa (vascular endothelial growth factor A): Vegfa<tm1Pec>/Vegfa<tm1Pec> PMID:12539040
- Smad2 (SMAD family member 2): Smad2<tm2Enl>/Smad2<+> PMID:9655392; Smad2<tm1Enl>/Smad2<+> PMID:9655392; Smad2<tm1Cxd>/Smad2<+> PMID:11984875
- Grb2 (growth factor receptor bound protein 2): Grb2<tm2Paw>/Grb2<tm2Paw> PMID:11369229
- Tmem107 (transmembrane protein 107): Tmem107<tm1Lex>/Tmem107<tm1Lex> PMID:28954202
- Egr2 (early growth response 2): Egr2<tm1Pch>/Egr2<tm1Pch> PMID:8565822
- Satb2 (special AT-rich sequence binding protein 2): Satb2<tm1Rug>/Satb2<tm1Rug> PMID:16751105
- Pappa2 (pappalysin 2): Pappa2<tm1.1Jkcs>/Pappa2<tm1.1Jkcs> PMID:23457539
- Zmpste24 (zinc metallopeptidase, STE24): Zmpste24<tm1Sgy>/Zmpste24<tm1Sgy> PMID:15608054
- Amelx (amelogenin, X-linked): Amelx<Rgsc888>/Y PMID:20067920
- Klf2 (Kruppel-like transcription factor 2 (lung)): Klf2<tm1Ling>/Klf2<tm1Ling> PMID:9859212
- Tfap2a (transcription factor AP-2, alpha): Tfap2a<tm1Will>/Tfap2a<tm1Will> PMID:8622766
- Crkl (Crk like proto-oncogene, adaptor protein): Crkl<snoopy>/Crkl<snoopy> PMID:25565927
- Odaph (odontogenesis associated phosphoprotein): Odaph<tm1Cya>/Odaph<tm1Cya> PMID:33772937
- Alkbh1 (alkB homolog 1, histone H2A dioxygenase): Alkbh1<tm1Klng>/Alkbh1<tm1Klng> PMID:21072209
- Slc25a21 (solute carrier family 25 (mitochondrial oxodicarboxylate carrier), member 21): Slc25a21<tm1a(KOMP)Wtsi>/Slc25a21<tm1a(KOMP)Wtsi>
- Ror2 (receptor tyrosine kinase-like orphan receptor 2): Ror2<tm1Ymi>/Ror2<tm1Ymi> PMID:14745966
- Lrrk1 (leucine-rich repeat kinase 1): Lrrk1<tm1b(KOMP)Wtsi>/Lrrk1<tm1b(KOMP)Wtsi>
- Tent5a (terminal nucleotidyltransferase 5A): Tent5a<em1(IMPC)Ccpcz>/Tent5a<em1(IMPC)Ccpcz>
- Otx2 (orthodenticle homeobox 2): Otx2<tm1Sia>/Otx2<+> PMID:7590242; Otx2<tm2(Otx1)Sia>/Otx2<+> PMID:9895322
- Pitx2 (paired-like homeodomain transcription factor 2): Pitx2<tm1Jfm>/Pitx2<tm1Jfm> PMID:10499585; Pitx2<tm1Rsd>/Pitx2<tm1Rsd> PMID:10499586
- Spred1 (sprouty protein with EVH-1 domain 1, related sequence): Spred1<em1(IMPC)Ccpcz>/Spred1<em1(IMPC)Ccpcz>
- Ybx1 (Y box protein 1): Ybx1<tm1Tuch>/Ybx1<tm1Tuch> PMID:17082189
- Gata3 (GATA binding protein 3): Gata3<tm1Gsv>/Gata3<tm1Gsv> PMID:18955134; Gata3<tm1Gsv>/Gata3<tm1Gsv> PMID:34383890
- Tnn (tenascin N): Tnn<tm1b(KOMP)Wtsi>/Tnn<tm1b(KOMP)Wtsi> PMID:33552067
- Tnfrsf11b (tumor necrosis factor receptor superfamily, member 11b (osteoprotegerin)): Tnfrsf11b<tm1Eac>/Tnfrsf11b<tm1Eac> PMID:11160187
- Msx1 (msh homeobox 1): Msx1<tm1Rilm>/Msx1<tm1Rilm> PMID:7914451
- Prdm16 (PR domain containing 16): Prdm16<csp1>/Prdm16<csp1> PMID:20007998
- Pthlh (parathyroid hormone-like peptide): Pthlh<tm1Fbe>/Pthlh<tm1Fbe> PMID:11760831
- Zic3 (zinc finger protein of the cerebellum 3): Zic3<tm1Jwb>/Zic3<tm1Jwb> PMID:17127413; Zic3<tm1Jwb>/Y PMID:17127413
- Cacna1s (calcium channel, voltage-dependent, L type, alpha 1S subunit): Cacna1s<mdg>/Cacna1s<mdg> PMID:14300095
- Fbn2 (fibrillin 2): Fbn2<em1(IMPC)Rbrc>/Fbn2<em1(IMPC)Rbrc>
- Gsc (goosecoid homeobox): Gsc<tm1Pgr>/Gsc<tm1Pgr> PMID:7555718; Gsc<tm1Bhr>/Gsc<tm1Bhr> PMID:7555726
- Fuz (fuzzy planar cell polarity protein): Fuz<Gt(OSTGST001398)Lex>/Fuz<Gt(OSTGST001398)Lex> PMID:21935430
- Ifitm5 (interferon induced transmembrane protein 5): Ifitm5<tm1Nha>/Ifitm5<tm1Nha> PMID:20838829
- Fign (fidgetin): Fign<fi>/Fign<fi>
- Asap1 (ArfGAP with SH3 domain, ankyrin repeat and PH domain1): Asap1<Gt(RRS873)Byg>/Asap1<Gt(RRS873)Byg> PMID:31246957
- Ccnd1 (cyclin D1): Ccnd1<tm1Dsn>/Ccnd1<tm1Dsn> PMID:7557388
- Rpgrip1l (Rpgrip1-like): Rpgrip1l<tm1Urt>/Rpgrip1l<tm1Urt> PMID:17553904
- Prrx1 (paired related homeobox 1): Prrx1<tm1Tex>/Prrx1<tm1Tex> PMID:7758948
- Dlx5 (distal-less homeobox 5): Dlx5<tm1Jlr>/Dlx5<tm1Jlr> PMID:10433912
- Tgfb2 (transforming growth factor, beta 2): Tgfb2<tm1Doe>/Tgfb2<tm1Doe> PMID:9217007

Further genes annotated to more specific terms (130):
Acvr2a, Alx1, am, Ank, Apc, Asxl1, b2b1596Clo, b2b2110.2Clo, b2b2110Clo, b2b2738Clo, b2b2815Clo, Baz1b, Bmp5, Br, Brd4, Cask, Ccn2, Cdk10, Chst11, Chuk, Cnbp, Col11a1, Col27a1, Col2a1, Cplane1,
Csgalnact1, Ctsk, Dkk1, Dlg1, Dlx6, Dph1, Dync2i1, Ece1, Edn1, Egfr, Enam, Errfi1, Eya1, Fam20c, Far, Fbn1, Fgf9, Fgfr1, Fgfrl1, Flvcr1, Foxc1, Foxc2, Foxh1, Foxn3, Gcn1,
Gja1, Gjb2, Gldc, Gli2, Gpc3, Grem2, Gy, Hand2, Hapln1, Hc, Hnrnph2, Hoxa3, hpmd, Hspg2, Idua, Ift27, Ihh, Impa1, Irf6, Itgb1, Kat6b, Limk2, Lmna, Loxl3, Lpar4,
Ltbp1, Mks1, Mmp14, Mmp2, Mnt, Ndst1, Nfic, Npr2, Nubp2, Ostm1, pad, Pdpk1, Pds5b, Pgap1, Phex, Pitx1, Pole4, Pou3f3, Prickle1, Prkra, Ptch1, Ptcra, Pth1r, Rfng, Rspo2,
Ryk, sbse, Sc5d, Sh3pxd2b, Shox2, Six1, Ski, Slc10a7, Slc26a2, Slc39a13, Sostdc1, Sox9, stm, Tbx1, Tbx15, Tcof1, Tmem67, Tnf, Tnfsf11, Trp63, Trps1, Vax1, Vps25, Wdr11, Wdr19,
Wnt5a, Xylt1, Zeb1, Zfhx4, Zic5

Phenotype: abnormal mandible morphology
any structural anomaly of the lower bony framework of the mouth where the inferior teeth are held
Identifier: MP:0000458
Synonyms: abnormal lower jaw morphology
Parent terms: is a abnormal jaw morphology
Child terms with annotated genes: absent mandible (21); small mandible (126); abnormal mandibular angle morphology (15); abnormal mandibular ramus morphology (25); abnormal temporomandibular joint morphology (8); large mandible (3); mandibular cyst (2); mandibular hyperostosis (5); abnormal mandibular canal morphology (1); abnormal mandibular foramen morphology (1); abnormal mental foramen morphology (2); abnormal chin morphology (4); mandibular retrognathia (3)
